BL1795 (BCL11A)
Homo sapiens, Harmonizome dataset NURSA Protein Complexes

Set type: protein complex
Association: protein-protein complex associations by identification of protein in complex recovered using IP-MS
Measurement: protein complex by immuno-precipitation followed by mass spectrometry

Genes (78):
- ACIN1 (apoptotic chromatin condensation inducer 1)
- ACTG2 (actin gamma 2, smooth muscle)
- ACTL6A (actin like 6A)
- ARHGEF11 (Rho guanine nucleotide exchange factor 11)
- ATM (ATM serine/threonine kinase)
- CNTLN (centlein)
- CRNKL1 (crooked neck pre-mRNA splicing factor 1)
- DAB2IP (DAB2 interacting protein)
- DDX17 (DEAD-box helicase 17)
- DDX39A (DExD-box helicase 39A)
- DHX38 (DEAH-box helicase 38)
- DLAT (dihydrolipoamide S-acetyltransferase)
- DLGAP4 (DLG associated protein 4)
- DMAP1 (DNA methyltransferase 1 associated protein 1)
- DOCK5 (dedicator of cytokinesis 5)
- DSP (desmoplakin)
- EEF1A1 (eukaryotic translation elongation factor 1 alpha 1)
- EEF1A2 (eukaryotic translation elongation factor 1 alpha 2)
- ENAH (ENAH actin regulator)
- ENPP2 (ectonucleotide pyrophosphatase/phosphodiesterase 2)
- EP400 (E1A binding protein p400)
- FTHL17 (ferritin heavy chain like 17)
- FUBP1 (far upstream element binding protein 1)
- G3BP2 (G3BP stress granule assembly factor 2)
- GMDS (GDP-mannose 4,6-dehydratase)
- GOLGA8A (golgin A8 family member A)
- GTF2I (general transcription factor IIi)
- GTF3C5 (general transcription factor IIIC subunit 5)
- HDAC1 (histone deacetylase 1)
- HNRNPK (heterogeneous nuclear ribonucleoprotein K)
- HSP90AA1 (heat shock protein 90 alpha family class A member 1)
- HSP90AB1 (heat shock protein 90 alpha family class B member 1)
- HSPA1B (heat shock protein family A (Hsp70) member 1B)
- HSPA1L (heat shock protein family A (Hsp70) member 1 like)
- HSPA2 (heat shock protein family A (Hsp70) member 2)
- HSPA5 (heat shock protein family A (Hsp70) member 5)
- HSPA6 (heat shock protein family A (Hsp70) member 6)
- HSPA8 (heat shock protein family A (Hsp70) member 8)
- INPP5D (inositol polyphosphate-5-phosphatase D)
- INPPL1 (inositol polyphosphate phosphatase like 1)
- KDM1A (lysine demethylase 1A)
- KIF1B (kinesin family member 1B)
- LMNA (lamin A/C)
- LSAMP (limbic system associated membrane protein)
- MAD1L1 (mitotic arrest deficient 1 like 1)
- MATR3 (matrin 3)
- MRGBP (MRG domain binding protein)
- MTDH (metadherin)
- NCOA6 (nuclear receptor coactivator 6)
- NUMA1 (nuclear mitotic apparatus protein 1)
- PARP1 (poly(ADP-ribose) polymerase 1)
- PAXIP1 (PAX interacting protein 1)
- PCBP1 (poly(rC) binding protein 1)
- PCBP2 (poly(rC) binding protein 2)
- PPFIBP1 (PPFIB scaffold protein 1)
- PTBP1 (polypyrimidine tract binding protein 1)
- RUVBL1 (RuvB like AAA ATPase 1)
- RUVBL2 (RuvB like AAA ATPase 2)
- SAMD4B (sterile alpha motif domain containing 4B)
- SEPTIN9 (septin 9)
- SMC3 (structural maintenance of chromosomes 3)
- TLE3 (TLE family member 3, transcriptional corepressor)
- TNPO2 (transportin 2)
- TRRAP (transformation/transcription domain associated protein)
- TUBA1C (tubulin alpha 1c)
- TUBA3E (tubulin alpha 3e)
- TUBB (tubulin beta class I)
- TUBB2A (tubulin beta 2A class IIa)
- TUBB4B (tubulin beta 4B class IVb)
- TUBB6 (tubulin beta 6 class V)
- UBA52 (ubiquitin A-52 residue ribosomal protein fusion product 1)
- UBR5 (ubiquitin protein ligase E3 component n-recognin 5)
- USP10 (ubiquitin specific peptidase 10)
- VASP (vasodilator stimulated phosphoprotein)
- WAC (WW domain containing adaptor with coiled-coil)
- WDR91 (WD repeat domain 91)
- XRCC1 (X-ray repair cross complementing 1)
- ZMYM3 (zinc finger MYM-type containing 3)
